calcium-ion regulated exocytosis
Rattus norvegicus, Gene Ontology annotations

The release of intracellular molecules (e.g. hormones, matrix proteins) contained within a membrane-bounded vesicle by fusion of the vesicle with the plasma membrane of a cell, induced by a rise in cytosolic calcium-ion levels.

Identifier: GO:0017156
Synonyms: calcium ion-dependent exocytosis
Parent terms: is a regulated exocytosis
Child terms with annotated genes: calcium ion-regulated exocytosis of neurotransmitter (13); cortical granule exocytosis (2); acrosomal vesicle exocytosis (6); zymogen granule exocytosis (2); dense core granule exocytosis (13); calcium ion regulated lysosome exocytosis (3)
Aspect: biological process
Evidence codes: IBA biological aspect of ancestor; IDA direct assay; IEA electronic annotation; ISO sequence orthology; ISS sequence or structural similarity; NAS non-traceable author statement; TAS traceable author statement

Genes annotated directly (15):
- Arhgap17 (Rho GTPase activating protein 17): acts upstream of or within, IDA PMID:10967100
- Cltrn (collectrin, amino acid transport regulator): acts upstream of positive effect, ISO
- Ppp3cb (protein phosphatase 3 catalytic subunit beta): involved in, ISS; ISO
- Rab3a (RAB3A, member RAS oncogene family): involved in, ISO
- Rims2 (regulating synaptic membrane exocytosis 2): acts upstream of or within, ISO | involved in, ISS
- Rims3 (regulating synaptic membrane exocytosis 3): involved in, IDA PMID:10748113
- Sdf4 (stromal cell derived factor 4): involved in, IBA
- Syn2 (synapsin II): involved in, ISO
- Syt1 (synaptotagmin 1): involved in, TAS PMID:2333096
- Syt3 (synaptotagmin 3): involved in, TAS PMID:7791877
- Syt4 (synaptotagmin 4): involved in, NAS PMID:7892240
- Syt5 (synaptotagmin 5): involved in, NAS PMID:12006594
- Syt7 (synaptotagmin 7): involved in, IDA PMID:11395007
- Tspan18 (tetraspanin 18): acts upstream of or within, ISO | involved in, IEA
- Vamp7 (vesicle-associated membrane protein 7): involved in, IDA PMID:14993220

Genes annotated directly: acts upstream of or within, ISO (7):
Stx1a, Rapgef4, Vamp2, Cacna1c, Cacna1a, Orai1, Vamp3

Further genes annotated to more specific terms (23):
- Arl8b (ARF like GTPase 8B)
- Cadps (calcium dependent secretion activator)
- Cadps2 (calcium dependent secretion activator 2)
- Doc2b (double C2 domain beta)
- Eqtn (equatorin)
- Myh9 (myosin, heavy chain 9)
- Nlrp5 (NLR family, pyrin domain containing 5)
- Rasef (RAS and EF hand domain containing)
- Rims1 (regulating synaptic membrane exocytosis 1)
- Snap25 (synaptosome associated protein 25)
- Stx1b (syntaxin 1B)
- Stxbp1 (syntaxin binding protein 1)
- Stxbp2 (syntaxin binding protein 2)
- Stxbp3 (syntaxin binding protein 3)
- Syt10 (synaptotagmin 10)
- Syt11 (synaptotagmin 11)
- Syt6 (synaptotagmin 6)
- Unc13a (unc-13 homolog A)
- Unc13b (unc-13 homolog B)
- Unc13c (unc-13 homolog C)
- Unc13d (unc-13 homolog D)
- Vamp8 (vesicle-associated membrane protein 8)
- Zp4 (zona pellucida glycoprotein 4)
